# MSpaaapa

Organism: Caenorhabditis elegans
Source: Alliance of Genome Resources curated wild-type expression

embryonic cell

Genes expressed here (2):
- egl-18 (Putative transcription factor egl-18): (Nematoda Life Stage, in situ reporter) PMID:11532911
- elt-6 (Transcription factor elt-6): (Nematoda Life Stage, in situ reporter) PMID:11532911

Identifier: WBbt:0006241
Parent terms: is a embryonic cell
